# Q21789

Organism: Caenorhabditis elegans
Source: GTRD 18.06
Method: at least one ChIP-seq meta-cluster of the factor in the promoter, -1000 to +100 bp from the transcription start site

Bound genes (48):
- iff-2 (Eukaryotic translation initiation factor 5A-2)
- rpl-7A (Large ribosomal subunit protein eL8)
- F54C9.14 (PID domain-containing protein)
- F56F3.10 (ncRNA)
- F44E5.5 (Heat shock protein 70)
- Y24D9A.10 (ncRNA)
- eel-1 (HECT-type E3 ubiquitin transferase)
- rps-19 (Small ribosomal subunit protein eS19)
- rpa-2 (Replication protein A C-terminal domain-containing protein)
- Y17G9B.5 (Evolutionarily conserved signaling intermediate in Toll pathway, mitochondrial)
- mtcu-2 (Protein MTO1 homolog, mitochondrial)
- cyc-2.1 (Cytochrome c 2.1)
- tag-340 (START domain-containing protein)
- tim-1 (Protein timeless homolog)
- his-37 (Histone H4)
- F44E5.4 (Heat shock protein 70)
- R107.5 (uncharacterized protein)
- cox-5A (Cytochrome c oxidase subunit 5A, mitochondrial)
- B0393.10 (ncRNA)
- hsp-3 (Heat shock 70 kDa protein C)
- rpl-18A (Large ribosomal subunit protein eL20)
- ifet-1 (Translational repressor ifet-1)
- sls-2.8 (ncRNA)
- nhl-2 (B box-type domain-containing protein)
- cls-2 (Protein CLASP-2;TOG domain-containing protein)
- lin-9 (Protein lin-9)
- F56F3.11 (ncRNA)
- ant-1.1 (ADP/ATP translocase)
- rps-3A (Small ribosomal subunit protein eS1)
- egl-30 (Guanine nucleotide-binding protein subunit alpha)
- F26F4.14 (ncRNA)
- abcf-2 (ABC transporter domain-containing protein)
- hsr-9 (Protein hsr-9)
- rpl-3 (Large ribosomal subunit protein uL3)
- Y75B8A.49 (ncRNA)
- Y38A10A.10 (ncRNA)
- K08F11.7 (ncRNA)
- F54C9.12 (ncRNA)
- W05B2.8 (ncRNA)
- Y75B8A.23 (Protein kinase domain-containing protein)
- fbxl-2 (F-box domain-containing protein)
- crt-1 (Calreticulin)
- Y24D9A.9 (ncRNA)
- T27E9.2 (Cytochrome b-c1 complex subunit 6)
- Y39B6A.43 (DUF4124 domain-containing protein;Ricin B-type lectin domain-containing protein)
- Y38A10A.8 (ncRNA)
- C34C12.2 (Fibronectin type-III domain-containing protein)
- set-21 (SET domain-containing protein)
